Organism: Xenopus laevis
Source: Gene Ontology annotations
Aspect: molecular function
Evidence codes: IEA electronic annotation

Genes annotated directly (2):
- clcn5.L: enables, IEA
- clcn6.L: enables, IEA

GO term: voltage-gated chloride channel activity
Enables the transmembrane transfer of a chloride ion by a voltage-gated channel. A voltage-gated channel is a channel whose open state is dependent on the voltage across the membrane in which it is embedded.
Identifier: GO:0005247
Synonyms: voltage gated chloride channel activity; voltage-dependent chloride channel activity
Parent terms: is a chloride channel activity; is a voltage-gated monoatomic anion channel activity
